Organism: Rattus norvegicus
Source: Gene Ontology annotations
Aspect: biological process
Evidence codes: IEA electronic annotation; ISO sequence orthology; ISS sequence or structural similarity

Genes annotated directly (7):
- Cdk6 (cyclin-dependent kinase 6): acts upstream of or within, ISO
- Eif2ak2 (eukaryotic translation initiation factor 2-alpha kinase 2): involved in, ISS; ISO
- Kat5 (lysine acetyltransferase 5): involved in, ISS; ISO
- Prkdc (protein kinase, DNA-activated, catalytic subunit): involved in, IEA; ISO
- Pus7 (pseudouridine synthase 7): involved in, ISO
- Setd1a (SET domain containing 1A, histone lysine methyltransferase): involved in, IEA; ISO
- Ythdf2 (YTH N6-methyladenosine RNA binding protein F2): involved in, IEA; ISO

Further genes annotated to more specific terms (6):
- Foxc1 (forkhead box C1)
- Hspa9 (heat shock protein family A (Hsp70) member 9)
- N4bp2l2 (NEDD4 binding protein 2-like 2)
- Nfe2l2 (NFE2 like bZIP transcription factor 2)
- Tcf15 (transcription factor 15)
- Tmsb4x (thymosin beta 4, X-linked)

GO term: regulation of hematopoietic stem cell differentiation
Any process that modulates the frequency, rate or extent of hematopoietic stem cell differentiation.
Identifier: GO:1902036
Synonyms: regulation of haematopoietic stem cell differentiation; regulation of haemopoietic stem cell differentiation; regulation of hemopoietic stem cell differentiation
Parent terms: is a regulation of hematopoietic progenitor cell differentiation; is a regulation of stem cell differentiation
Regulates: regulates hematopoietic stem cell differentiation
Child terms with annotated genes: negative regulation of hematopoietic stem cell differentiation (5); positive regulation of hematopoietic stem cell differentiation (1)
